GO term: MHC class I protein complex
Species: Macaca mulatta
Database: Gene Ontology annotations
Description: A transmembrane protein complex composed of a MHC class I alpha chain and an invariant beta2-microglobin chain, and with or without a bound peptide antigen. Class I here refers to classical class I molecules.
Identifier: GO:0042612
Parent terms: is a MHC protein complex
Aspect: cellular component
Evidence codes: IEA electronic annotation

Genes annotated directly (2):
- MAMU-E (major histocompatibility complex, class I, E): part of, IEA
- B2M (beta-2-microglobulin): part of, IEA
